Organism: Homo sapiens
Source: GTRD 20.06 (part 4 of 7)
Method: at least one ChIP-seq meta-cluster of the factor in the promoter, -1000 to +100 bp from the transcription start site

Bound genes, continued:
ENSG00000272921, ENSG00000272933, ENSG00000272967, ENSG00000272969, ENSG00000272980, ENSG00000272989, ENSG00000272994, ENSG00000273015, ENSG00000273025, ENSG00000273046, ENSG00000273049, ENSG00000273129, ENSG00000273154, ENSG00000273155, ENSG00000273179, ENSG00000273184, ENSG00000273217, ENSG00000273249, ENSG00000273259, ENSG00000273269, ENSG00000273270, ENSG00000273297, ENSG00000273299, ENSG00000273340, ENSG00000273341,
ENSG00000273345, ENSG00000273373, ENSG00000273472, ENSG00000273512, ENSG00000273537, ENSG00000273570, ENSG00000273571, ENSG00000273596, ENSG00000273658, ENSG00000273674, ENSG00000273677, ENSG00000273750, ENSG00000273763, ENSG00000273767, ENSG00000273796, ENSG00000273870, ENSG00000273974, ENSG00000274086, ENSG00000274167, ENSG00000274225, ENSG00000274259, ENSG00000274265, ENSG00000274269, ENSG00000274430, ENSG00000274520,
ENSG00000274541, ENSG00000274605, ENSG00000274664, ENSG00000274748, ENSG00000274775, ENSG00000274798, ENSG00000274817, ENSG00000274836, ENSG00000274922, ENSG00000274977, ENSG00000275011, ENSG00000275038, ENSG00000275103, ENSG00000275130, ENSG00000275198, ENSG00000275254, ENSG00000275294, ENSG00000275361, ENSG00000275386, ENSG00000275406, ENSG00000275468, ENSG00000275645, ENSG00000275646, ENSG00000275673, ENSG00000275674,
ENSG00000275772, ENSG00000275834, ENSG00000275871, ENSG00000275908, ENSG00000275944, ENSG00000275945, ENSG00000276067, ENSG00000276087, ENSG00000276100, ENSG00000276141, ENSG00000276205, ENSG00000276229, ENSG00000276302, ENSG00000276400, ENSG00000276427, ENSG00000276428, ENSG00000276563, ENSG00000276609, ENSG00000276627, ENSG00000276678, ENSG00000276685, ENSG00000276689, ENSG00000276718, ENSG00000276771, ENSG00000276784,
ENSG00000276958, ENSG00000276960, ENSG00000276991, ENSG00000277066, ENSG00000277288, ENSG00000277324, ENSG00000277397, ENSG00000277427, ENSG00000277444, ENSG00000277479, ENSG00000277511, ENSG00000277524, ENSG00000277542, ENSG00000277583, ENSG00000277599, ENSG00000277602, ENSG00000277718, ENSG00000277782, ENSG00000277809, ENSG00000277922, ENSG00000277971, ENSG00000278013, ENSG00000278039, ENSG00000278050, ENSG00000278130,
ENSG00000278144, ENSG00000278180, ENSG00000278283, ENSG00000278324, ENSG00000278404, ENSG00000278451, ENSG00000278480, ENSG00000278482, ENSG00000278572, ENSG00000278593, ENSG00000278635, ENSG00000278643, ENSG00000278655, ENSG00000278667, ENSG00000278773, ENSG00000278778, ENSG00000278822, ENSG00000278874, ENSG00000278886, ENSG00000278893, ENSG00000278938, ENSG00000278945, ENSG00000278962, ENSG00000278966, ENSG00000278969,
ENSG00000278982, ENSG00000279048, ENSG00000279063, ENSG00000279068, ENSG00000279075, ENSG00000279077, ENSG00000279086, ENSG00000279099, ENSG00000279114, ENSG00000279119, ENSG00000279122, ENSG00000279140, ENSG00000279161, ENSG00000279198, ENSG00000279212, ENSG00000279222, ENSG00000279227, ENSG00000279233, ENSG00000279243, ENSG00000279257, ENSG00000279271, ENSG00000279281, ENSG00000279283, ENSG00000279304, ENSG00000279306,
ENSG00000279315, ENSG00000279322, ENSG00000279326, ENSG00000279340, ENSG00000279362, ENSG00000279363, ENSG00000279369, ENSG00000279387, ENSG00000279388, ENSG00000279407, ENSG00000279410, ENSG00000279412, ENSG00000279419, ENSG00000279422, ENSG00000279429, ENSG00000279437, ENSG00000279444, ENSG00000279446, ENSG00000279453, ENSG00000279455, ENSG00000279472, ENSG00000279491, ENSG00000279504, ENSG00000279539, ENSG00000279559,
ENSG00000279581, ENSG00000279584, ENSG00000279606, ENSG00000279609, ENSG00000279613, ENSG00000279616, ENSG00000279637, ENSG00000279641, ENSG00000279663, ENSG00000279673, ENSG00000279681, ENSG00000279689, ENSG00000279691, ENSG00000279692, ENSG00000279698, ENSG00000279699, ENSG00000279703, ENSG00000279708, ENSG00000279711, ENSG00000279713, ENSG00000279742, ENSG00000279753, ENSG00000279759, ENSG00000279774, ENSG00000279781,
ENSG00000279799, ENSG00000279803, ENSG00000279809, ENSG00000279834, ENSG00000279840, ENSG00000279865, ENSG00000279877, ENSG00000279878, ENSG00000279879, ENSG00000279884, ENSG00000279886, ENSG00000279901, ENSG00000279906, ENSG00000279925, ENSG00000279926, ENSG00000279930, ENSG00000279936, ENSG00000279956, ENSG00000279964, ENSG00000279996, ENSG00000280003, ENSG00000280022, ENSG00000280032, ENSG00000280063, ENSG00000280070,
ENSG00000280109, ENSG00000280116, ENSG00000280117, ENSG00000280129, ENSG00000280132, ENSG00000280135, ENSG00000280142, ENSG00000280152, ENSG00000280158, ENSG00000280162, ENSG00000280177, ENSG00000280186, ENSG00000280187, ENSG00000280194, ENSG00000280211, ENSG00000280212, ENSG00000280221, ENSG00000280222, ENSG00000280229, ENSG00000280239, ENSG00000280247, ENSG00000280248, ENSG00000280257, ENSG00000280265, ENSG00000280266,
ENSG00000280275, ENSG00000280291, ENSG00000280300, ENSG00000280305, ENSG00000280311, ENSG00000280320, ENSG00000280331, ENSG00000280338, ENSG00000280351, ENSG00000280354, ENSG00000280359, ENSG00000280363, ENSG00000280367, ENSG00000280390, ENSG00000280394, ENSG00000280407, ENSG00000280414, ENSG00000280417, ENSG00000280419, ENSG00000280426, ENSG00000280440, ENSG00000280530, ENSG00000280607, ENSG00000280671, ENSG00000280711,
ENSG00000280755, ENSG00000280852, ENSG00000280893, ENSG00000280904, ENSG00000280987, ENSG00000281010, ENSG00000281039, ENSG00000281126, ENSG00000281311, ENSG00000281348, ENSG00000281420, ENSG00000281472, ENSG00000281501, ENSG00000281548, ENSG00000281656, ENSG00000281676, ENSG00000281855, ENSG00000281873, ENSG00000281938, ENSG00000282024, ENSG00000282034, ENSG00000282100, ENSG00000282278, ENSG00000282527, ENSG00000282682,
ENSG00000282728, ENSG00000282804, ENSG00000282836, ENSG00000282870, ENSG00000282980, ENSG00000282995, ENSG00000282996, ENSG00000283010, ENSG00000283023, ENSG00000283117, ENSG00000283138, ENSG00000283142, ENSG00000283143, ENSG00000283151, ENSG00000283176, ENSG00000283182, ENSG00000283189, ENSG00000283201, ENSG00000283208, ENSG00000283219, ENSG00000283224, ENSG00000283228, ENSG00000283229, ENSG00000283233, ENSG00000283234,
ENSG00000283251, ENSG00000283263, ENSG00000283299, ENSG00000283310, ENSG00000283321, ENSG00000283352, ENSG00000283366, ENSG00000283368, ENSG00000283430, ENSG00000283467, ENSG00000283511, ENSG00000283515, ENSG00000283529, ENSG00000283549, ENSG00000283563, ENSG00000283590, ENSG00000283619, ENSG00000283625, ENSG00000283653, ENTPD1-AS1, ENTPD2, ENTPD3, ENTPD3-AS1, ENTPD4, ENTPD5,
ENTPD6, ENTPD8, ENTREP3, EOGT, EOLA1, EOLA1-DT, EOLA2, EOLA2-DT, EOMES, EP300, EP300-AS1, EP400P1, EPAS1, EPB41, EPB41L1, EPB41L2, EPB41L3, EPB41L4A, EPB41L4B, EPC1, EPC1-AS1, EPC2, EPCAM, EPCIP, EPCIP-AS1,
EPG5, EPHA1, EPHA10, EPHA3, EPHA4, EPHA5, EPHA5-AS1, EPHA6, EPHB1, EPHB2, EPHB4, EPHB6, EPHX1, EPHX2, EPHX4, EPIC1, EPM2A, EPM2A-DT, EPM2AIP1, EPN1, EPN3, EPOR, EPPK1, EPRS1, EPS15,
EPS15-AS1, EPS15L1, EPS8, EPS8L1, EPS8L2, EPS8L3, ERAL1, ERAP1, ERAP2, ERBB2, ERBB3, ERBIN, ERC1, ERC2, ERCC1, ERCC2, ERCC3, ERCC4, ERCC6, ERCC6L, ERCC6L2, ERCC6L2-AS1, ERCC8, EREG, ERF,
ERG, ERG28, ERGIC1, ERGIC3, ERI1, ERI2, ERI3, ERI3-IT1, ERICH1, ERICH3, ERICH5, ERICH6-AS1, ERICH6B, ERLEC1, ERLIN1, ERLIN2, ERLN, ERMAP, ERMARD, ERMN, ERMP1, ERN1, ERN2, ERO1B, ERP27,
ERP29, ERP44, ERV3-1, ERVE-5, ERVK3-1, ERVMER34-1, ESAM, ESAM-AS1, ESCO1, ESCO2, ESD, ESF1, ESM1, ESPN, ESPNL, ESR1, ESR2, ESRRA, ESRRB, ESS2, ESYT1, ESYT2, ETAA1, ETF1, ETFA,
ETFB, ETFBKMT, ETFDH, ETNK1, ETNK1-DT, ETS1, ETS2, ETV2, ETV3, ETV4, ETV5, ETV6, EVA1B, EVC, EVI5, EVI5L, EVPL, EVX1, EVX1-AS, EWSAT1, EWSR1, EXD1, EXD2, EXD3, EXO1,
EXO5, EXOC1, EXOC1L, EXOC2, EXOC3, EXOC3L2, EXOC4, EXOC5, EXOC6, EXOC7, EXOC8, EXOG, EXOSC10, EXOSC3, EXOSC4, EXOSC5, EXOSC7, EXOSC8, EXOSC8P1, EXPH5, EXT1, EXT2, EXTL2, EXTL3, EXTL3-AS1,
EYA1, EYA2, EYA3, EYA4, EZH1, EZH2, EZHIP, EZR, EZR-AS1, F11, F11R, F12, F13A1, F2, F2R, F3, F5, F8, FA2H, FAABTP, FAAH, FAAP100, FAAP20, FAAP24, FABP3,
FABP5P3, FABP6, FADS1, FADS2, FAF1, FAF2, FAHD1, FAIM, FALEC, FAM107B, FAM110A, FAM110B, FAM110C, FAM111A, FAM111A-DT, FAM114A2, FAM117A, FAM117B, FAM120A, FAM120AOS, FAM120B, FAM120C, FAM131A, FAM131B, FAM131B-AS2,
FAM131C, FAM133A, FAM133B, FAM13A, FAM13C, FAM149A, FAM149B1P1, FAM149DP, FAM151B, FAM151B-DT, FAM156A, FAM161A, FAM161B, FAM162A, FAM167A, FAM167A-AS1, FAM168A, FAM169A, FAM169BP, FAM170B, FAM170B-AS1, FAM171B, FAM174A, FAM174A-DT, FAM174B,
FAM174C, FAM177B, FAM178B, FAM180A, FAM181B, FAM184A, FAM185A, FAM186B, FAM187A, FAM193A, FAM193B, FAM194C, FAM199X, FAM204A, FAM20A, FAM20C, FAM216A, FAM217B, FAM218A, FAM219A, FAM219B, FAM21EP, FAM220A, FAM222A, FAM222A-AS1,
FAM222B, FAM227A, FAM227B, FAM228A, FAM228B, FAM229B, FAM234A, FAM234B, FAM237A, FAM240B, FAM24B, FAM32A, FAM3A, FAM3B, FAM3C, FAM43A, FAM47E, FAM50A, FAM53B, FAM53B-AS1, FAM66B, FAM76A, FAM76B, FAM78A, FAM81A,
FAM86EP, FAM87A, FAM89A, FAM8A1, FAM99B, FAN1, FANCA, FANCB, FANCD2, FANCD2OS, FANCG, FANCI, FANCL, FANCM, FANK1, FAP, FAR1, FAR2, FAR2-AS1, FARP1, FARP2, FARS2, FARS2-AS1, FARSB, FASN,
FASTK, FASTKD1, FASTKD2, FASTKD3, FASTKD4, FASTKD5, FAT1, FAT3, FAU, FAUP4, FAXC, FAXDC2, FBF1, FBH1, FBL, FBLIM1, FBLL1, FBLN2, FBLN5, FBLN7, FBN1, FBN1-DT, FBN3, FBRS, FBRSL1,
FBXL12, FBXL13, FBXL14, FBXL15, FBXL18, FBXL19, FBXL19-AS1, FBXL2, FBXL20, FBXL22, FBXL3, FBXL5, FBXL6, FBXL7, FBXL9P, FBXO10, FBXO11, FBXO15, FBXO16, FBXO17, FBXO2, FBXO21, FBXO22, FBXO24, FBXO27,
FBXO28, FBXO30, FBXO31, FBXO33, FBXO34, FBXO34-AS1, FBXO36, FBXO38, FBXO4, FBXO41, FBXO42, FBXO44, FBXO45, FBXO46, FBXO47, FBXO48, FBXO8, FBXO9, FBXW11, FBXW2, FBXW4, FBXW4P1, FBXW7, FBXW8, FBXW9,
FCER1G, FCER2, FCF1, FCGR2A, FCGRT, FCHO1, FCHO2, FCHSD1, FCHSD2, FCMR, FCRL3, FCRL4P1, FCRL5, FCRL6, FCRLB, FCSK, FDFT1, FDPS, FDX2, FECH, FEM1A, FEM1C, FEN1, FER1L4, FER1L5,
FER1L6-AS1, FERMT2, FERMT3, FEV, FEZ2, FEZF1, FEZF1-AS1, FGD1, FGD4, FGD5, FGD5-AS1, FGD5P1, FGD6, FGF1, FGF11, FGF12, FGF13, FGF13-AS1, FGF14, FGF14-AS2, FGF14-IT1, FGF16, FGF18, FGF19, FGF21,
FGF22, FGFR1, FGFR1OP2, FGFR2, FGFR3, FGFR4, FGGY, FGL1, FGL2, FGR, FH, FHAD1, FHAD1-AS1, FHDC1, FHIP1A, FHIP1A-DT, FHIP1B, FHL1, FHL1P1, FHL2, FHL3, FHL5, FHOD3, FIBCD1, FIBP,
FIGN, FIGNL1, FIGNL2-DT, FILIP1L, FIMP1, FIP1L1, FIRRM, FIS1, FITM2, FIZ1, FJX1, FKBP10, FKBP11, FKBP14, FKBP15, FKBP1A, FKBP1B, FKBP2, FKBP3, FKBP4, FKBP7, FKBP8, FKBP9, FKRP, FKTN,
FKTN-AS1, FLAD1, FLG, FLG-AS1, FLJ12825, FLJ13224, FLJ30679, FLJ40194, FLNA, FLNB, FLNB-AS1, FLNC-AS1, FLOT1, FLOT2, FLRT2, FLRT2-AS1, FLRT3, FLT1P1, FLT4, FLVCR1, FLVCR1-DT, FLVCR2, FLYWCH1, FLYWCH2, FMC1,
FMC1-LUC7L2, FMN1, FMN2, FMNL1, FMNL2, FMNL3, FMO2, FMO5, FMR1, FN3K, FN3KRP, FNBP1, FNBP1L, FNBP4, FNDC1-AS1, FNDC1-IT1, FNDC11, FNDC3A, FNDC3B, FNDC4, FNDC5, FNDC7, FNIP1, FNIP2, FNTA,
FNTB, FO393419.2, FO704657.1, FOLR2, FOS, FOSB, FOSL2, FOXA1, FOXA2, FOXA3, FOXB1, FOXD1, FOXD3-AS1, FOXF1, FOXF2, FOXG1, FOXH1, FOXJ3, FOXK2, FOXM1, FOXN2, FOXN3, FOXN3-AS1, FOXN3P1, FOXN4,
FOXO1, FOXO3, FOXO4, FOXP1, FOXP2, FOXP4, FOXP4-AS1, FOXRED1, FP325332.1, FP565171.1, FPGS, FPGT, FPGT-TNNI3K, FPR1, FRA10AC1, FRAS1, FRAT2, FREM1, FRG1, FRG1-DT, FRG1BP, FRG1CP, FRG1FP, FRG1HP, FRG2GP,
FRMD1, FRMD3, FRMD4A, FRMD4B, FRMD7, FRMD8, FRMPD4, FRRS1, FRS2, FRS3, FRY, FRYL, FRZB, FSAF1, FSCN1, FSCN2, FSCN3, FSD1, FSD1L, FSIP1, FSIP2, FST, FSTL1, FSTL3, FSTL4,
FSTL5, FTCD, FTCDNL1, FTH1, FTMT, FTO, FTSJ1, FTSJ3, FTX, FUBP1, FUBP3, FUCA1, FUNDC2, FUOM, FURIN, FUS, FUT1, FUT3, FUT7, FUT8, FUZ, FXN, FXR2, FXYD2, FXYD5,
FXYD6, FXYD6-AS1, FXYD6-FXYD2, FXYD7, FYB1, FYB2, FYCO1, FYN, FYRD1, FYTTD1, FZD1, FZD2, FZD3, FZD5, FZD6, FZD7, FZR1, G0S2, G2E3, G2E3-AS1, G3BP1, G3BP2, G6PC3, G6PD, GAA,
GAB1, GAB2, GAB3, GABARAP, GABARAPL1, GABBR1, GABBR2, GABPA, GABPB1, GABPB2, GABRA4, GABRB3, GABRD, GABRE, GABRG3, GABRP, GAD1, GAD2, GADD45A, GADD45B, GADD45GIP1, GADL1, GAK, GAL3ST2, GAL3ST3,
GAL3ST4, GALC, GALE, GALK1, GALK2, GALM, GALNT1, GALNT10, GALNT11, GALNT12, GALNT13, GALNT14, GALNT15, GALNT16, GALNT18, GALNT2, GALNT3, GALNT4, GALNT6, GALNT7, GALNT7-DT, GALNT8, GALNT9, GALNTL5, GALNTL6,
GALP, GALT, GAMT, GAN, GANC, GAP43, GAPDHP57, GAPVD1, GAR1, GAR1-DT, GAREM1, GAREM2, GARIN1A, GARIN5A, GARNL3, GARRE1, GART, GAS1RR, GAS2, GAS2L1, GAS2L1P2, GAS5, GAS6, GAS6-DT, GAS7,
GASK1A, GASK1B, GASK1B-AS1, GATA1, GATA2, GATA4, GATA6-AS1, GATAD1, GATAD2A, GATAD2B, GATB, GATC, GATD1, GATD1-DT, GATM, GBA1, GBA1LP, GBE1, GBX1, GBX2, GCA, GCC1, GCC2, GCFC2, GCGR,
GCH1, GCHFR, GCK, GCKR, GCLC, GCLM, GCN1, GCNA, GCNT1, GCNT2, GCOM1, GCSAML, GCSH, GDAP1, GDAP1L1, GDAP2, GDE1, GDF11, GDF15, GDF2, GDF5, GDF9, GDI1, GDNF, GDPD3,
GDPD5, GDPGP1, GEM, GEMIN2, GEMIN5, GEMIN6, GEMIN7, GEN1, GET1, GET4, GFAP, GFER, GFI1, GFI1B, GFM1, GFM2, GFOD1, GFOD2, GFOD3P, GFPT1, GFRA2, GFRA3, GFUS, GFY, GGA1,
GGA2, GGA3, GGCT, GGCX, GGH, GGNBP2, GGPS1, GGT1, GGT7, GGTA1, GH1, GHDC, GHET1, GHR, GHRHR, GHRL, GID4, GID8, GIGYF1, GIMAP1, GIMAP5, GIN1, GINS1, GINS2, GINS3,
GINS4, GIPC1, GIPC2, GIPR, GIRGL, GIT1, GIT2, GJA1, GJA5, GJC1, GJC2, GJC3, GJD2-DT, GJD3, GK5, GKAP1, GLA, GLB1, GLB1L, GLB1L3, GLCCI1, GLCE, GLDC, GLDN, GLG1,
GLI1, GLI2, GLI3, GLIPR1L1, GLIPR1L2, GLIPR2, GLIS2, GLMN, GLMP, GLO1, GLOD4, GLRA1, GLRB, GLRX2, GLRX3P1, GLRX5, GLS, GLS2, GLT8D1, GLT8D2, GLTP, GLUD1, GLUD1P2, GLUD1P3, GLUD2,
GLUL, GLULP4, GLYATL1, GLYATL1-AS1, GLYATL2, GLYR1, GMDS, GMDS-DT, GMEB2, GMFG, GMIP, GMNC, GMNN, GMPPA, GMPPB, GMPR, GMPR2, GMPS, GMPSP1, GNA11, GNA12, GNA13, GNA14-AS1, GNA15-DT, GNAI2,
GNAI3, GNAL, GNAO1, GNAO1-DT, GNAQ, GNAS, GNAT2, GNAZ, GNB1, GNB1L, GNB2, GNB4, GNB5, GNE, GNG12, GNG12-AS1, GNG3, GNG4, GNG5, GNL1, GNL3, GNL3L, GNLY, GNPDA1, GNPTAB,
GNRH2, GNRHR2, GNS, GOLGA2, GOLGA2P5, GOLGA3, GOLGA4, GOLGA5, GOLGA7, GOLGA8A, GOLGA8B, GOLGB1, GOLIM4, GOLM2, GOLPH3, GOLPH3L, GOLT1B, GON4L, GON7, GOPC, GORAB, GORAB-AS1, GORASP1, GORASP2, GOSR1,
GOSR2, GOT1, GOT1-DT, GOT1L1, GOT2, GOT2P3, GP6, GPA33, GPAA1, GPAM, GPANK1, GPAT3, GPAT4, GPATCH11, GPATCH3, GPATCH4, GPATCH8, GPBP1, GPBP1L1, GPC1, GPC2, GPC3, GPC5, GPC6, GPCPD1,
GPD1L, GPD2, GPER1, GPHN, GPHRA, GPHRB, GPI, GPM6B, GPN1, GPN2, GPN3, GPNMB, GPR107, GPR108, GPR132, GPR137, GPR137C, GPR143, GPR146, GPR149, GPR155, GPR157, GPR158, GPR158-AS1, GPR15LG,
GPR160, GPR161, GPR162, GPR166P, GPR17, GPR173, GPR176, GPR176-DT, GPR18, GPR180, GPR19, GPR199P, GPR20, GPR21, GPR3, GPR35, GPR37, GPR37L1, GPR39, GPR6, GPR61, GPR63, GPR68, GPR78, GPR83,
GPR85, GPRASP3, GPRC5A, GPRC5B, GPRIN1, GPRIN2, GPS1, GPS2P2, GPSM1, GPSM2, GPSM3, GPT, GPT2, GPX1, GPX2, GPX3, GPX4, GPX5, GPX6, GPX7, GPX8, GRAMD1A, GRAMD1B, GRAMD1C, GRAMD2A,
GRAMD2B, GRAMD4, GRAP2, GRASLND, GRB10, GRB14, GRB2, GRB7, GREB1L, GREM1, GRHL3, GRHPR, GRIA1, GRIA2, GRIA3, GRID1-AS2, GRID2, GRIK1, GRIK4, GRIK5, GRIN1, GRIN2A, GRIN3A, GRINA, GRIP1,
GRIP2, GRIPAP1, GRK2, GRK3, GRK3-AS1, GRK4, GRK5, GRK5-AS1, GRK6, GRM1, GRM2, GRM3, GRM4, GRM5, GRM6, GRM7, GRM8, GRN, GRP, GRPEL1, GRPEL2, GRSF1, GRTP1, GRTP1-AS1, GS1-24F4.2,
GSAP, GSC, GSDMB, GSDMC, GSDMD, GSDME, GSE1, GSEC, GSG1, GSK3A, GSK3B, GSK3B-DT, GSKIP, GSN, GSPT1, GSR, GSTA4, GSTCD, GSTM3, GSTO1, GSTO2, GSTP1, GSTZ1, GSX2, GTF2A1,
GTF2A1-AS1, GTF2A1L, GTF2A2, GTF2B, GTF2E2, GTF2F1, GTF2F2P2, GTF2H1, GTF2H2C, GTF2H3, GTF2H4, GTF2H5, GTF2I, GTF2IP12, GTF2IP9, GTF2IRD1, GTF2IRD1P1, GTF3C1, GTF3C2, GTF3C2-AS2, GTF3C3, GTF3C4, GTF3C5, GTF3C6, GTPBP1,
GTPBP2, GTPBP3, GTPBP4, GTPBP6, GTSE1, GTSE1-DT, GTSF1, GUCD1, GUCY1A1, GUCY1B1, GUCY2D, GUCY2GP, GUF1, GUK1, GULP1, GUSB, GUSBP11, GUSBP2, GVQW3, GXYLT2, GYG1, GYS1, H1-10, H1-2, H1-4,
H1-6, H1-8, H1-9P, H2AC10P, H2AC11, H2AC12, H2AC13, H2AC14, H2AC16, H2AC4, H2AC8, H2AZ1, H2AZ2, H2AZ2-DT, H2BC11, H2BC12, H2BC13, H2BC15, H2BC16P, H2BC17, H2BC26, H2BC4, H2BC6, H2BC7, H2BC8,
H3-3A, H3-3B, H3-5, H3C10, H3C12, H3C9P, H3P41, H4C1, H4C16, H4C5, H4C8, H6PD, HAAO, HACD2, HACD3, HACE1, HACL1, HACL2, HADH, HADHA, HADHB, HAGH, HAGHL, HAGLR, HAMP,
HAND1, HAND2-AS1, HAPLN1, HAPLN3, HAPLN4, HAPSTR1, HAPSTR2, HAR1B, HARS1, HARS2, HAS1, HAS2, HAS2-AS1, HAS3, HASPIN, HAT1, HAUS1, HAUS2, HAUS4, HAUS5, HAUS5-DT, HAUS6, HAUS7, HAUS8P1, HAVCR1,
HAX1, HBEGF, HBM, HBP1, HBS1L, HCAR1, HCCAT5, HCCS, HCCS-DT, HCFC1-AS1, HCFC1R1, HCFC2, HCG15, HCG18, HCG20, HCG25, HCG27, HCG9, HCLS1, HCN3, HCP5, HCRT, HCST, HDAC1, HDAC10,
HDAC11, HDAC2, HDAC3, HDAC4, HDAC4-AS1, HDAC5, HDAC6, HDAC7, HDAC8, HDAC9, HDC, HDDC2, HDGF, HDGFL2, HDHD2, HDHD3, HDIP1, HDLBP, HDX, HEATR1, HEATR3, HEATR5A, HEATR5A-DT, HEATR5B, HEATR6,
HEBP2, HECA, HECTD1, HECTD2, HECTD3, HECTD4, HECW1, HECW2, HELLS, HELQ, HELZ, HEMK2, HEPACAM2, HEPHL1, HERC1, HERC3, HERC4, HERC5, HERC6, HERPUD2, HERPUD2-AS1, HES1, HES2, HES7, HEXA,
HEXA-AS1, HEXB, HEXD, HEXIM1, HEXIM2, HEY1, HEY2, HEY2-AS1, HFE, HGFAC, HGS, HGSNAT, HHAT, HHATL, HHATL-AS1, HHIP, HHIPL2, HHLA1, HIBADH, HIBCH, HIC1, HID1, HIF1A, HIF1A-AS3, HIF1AN,
HIGD1A, HIGD1B, HIGD2A, HIGD2B, HIKESHI, HILPDA, HILPDA-AS1, HINFP, HINT1, HINT3, HIP1, HIP1R, HIPK1, HIPK1-AS1, HIPK2, HIRA, HIRIP3, HIVEP1, HIVEP2, HIVEP3, HJURP, HK1, HLA-B, HLA-C, HLA-DMA,
HLA-DMB, HLA-DOA, HLA-DPA1, HLA-DPB1, HLA-DQB1, HLA-E, HLA-F, HLA-J, HLA-L, HLA-Z, HLCS, HLCS-AS1, HLF, HLTF, HLTF-AS1, HM13, HM13-AS1, HM13-IT1, HMBOX1, HMBS, HMCN1, HMCN2, HMG20A, HMG20B, HMGA1,
HMGA2, HMGB1, HMGB1P43, HMGB1P44, HMGB2, HMGB3P22, HMGCL, HMGCLL1, HMGCR, HMGCS1, HMGCS2, HMGN1, HMGN1P12, HMGN1P32, HMGN1P5, HMGN2, HMGN4, HMGXB3, HMGXB4, HMHB1, HMMR, HMOX2, HMSD, HMX3, HNF1A-AS1,
HNF4A, HNRNPA1, HNRNPA2B1, HNRNPA3, HNRNPAB, HNRNPC, HNRNPCP6, HNRNPD, HNRNPDL, HNRNPF, HNRNPH1, HNRNPH1P1, HNRNPH2, HNRNPH3, HNRNPK, HNRNPKP3, HNRNPL, HNRNPLL, HNRNPM, HNRNPR, HNRNPU, HNRNPUL1, HNRNPUL2, HNRNPUL2-BSCL2, HOMER1,
HOMER2, HOOK2, HOOK3, HORMAD1, HORMAD2, HOTAIR, HOTAIRM1, HOXA10, HOXA10-HOXA9, HOXA13, HOXA3, HOXA4, HOXA6, HOXA7, HOXB-AS1, HOXB-AS3, HOXB2, HOXB3, HOXB5, HOXB6, HOXB7, HOXB8, HOXC-AS1, HOXC-AS2, HOXC10,
HOXC4, HOXC5, HOXD10, HOXD11, HOXD3, HOXD8, HP1BP3, HPCA, HPCAL1, HPCAL4, HPF1, HPGD, HPN-AS1, HPRT1, HPS1, HPS3, HPS5, HPS6, HPSE, HPX, HRAS, HRC, HRCT1, HRH2, HRK,
HROB, HS1BP3, HS2ST1, HS3ST1, HS3ST2, HS3ST3A1, HS3ST3B1, HS3ST5, HS6ST1, HS6ST3, HSBP1L1, HSCB, HSD11B1, HSD11B1-AS1, HSD11B1L, HSD11B2, HSD17B1-AS1, HSD17B10, HSD17B11, HSD17B12, HSD17B14, HSD17B2, HSD17B3, HSD17B4, HSD17B6,
HSD3B7, HSD52, HSDL1, HSDL2, HSF1, HSF2BP, HSF4, HSFX3, HSP90AA1, HSP90AB1, HSP90B1, HSPA12A, HSPA12B, HSPA13, HSPA14, HSPA1A, HSPA1B, HSPA1L, HSPA4, HSPA4L, HSPA5, HSPA5-DT, HSPA5P1, HSPA6, HSPA8,
HSPA9, HSPB1, HSPB6, HSPB9, HSPBAP1, HSPBP1, HSPD1, HSPD1P10, HSPE1, HSPE1-MOB4, HSPG2, HTATIP2, HTATSF1, HTR1A, HTR1B, HTR1E, HTR2B, HTR3A, HTR3C, HTR5A, HTR7, HTRA2, HTT, HTT-AS, HUS1,
HUWE1, HYAL3, HYCC1, HYCC2, HYDIN, HYI, HYKK, HYLS1, HYOU1, IAH1, IARS1, IARS2P1, IBA57, IBA57-DT, ICA1, ICA1L, ICAM1, ICAM2, ICAM4, ICAM4-AS1, ICAM5, ICE1, ICE2, ICMT, ICMT-DT,
ID1, ID2, ID2-AS1, ID3, IDE, IDH1, IDH1-AS1, IDH2, IDH3A, IDH3B, IDH3G, IDI2-AS1, IDS, IDUA, IER3, IER3IP1, IER5, IER5L, IFFO1, IFFO2, IFI16, IFI27L2, IFI30, IFI44L, IFI6,
IFIH1, IFIT2, IFIT3, IFITM1, IFITM2, IFITM3, IFITM5, IFNA6, IFNAR1, IFNAR2, IFNGR1, IFNGR2, IFRD1, IFRD2, IFT122, IFT140, IFT172, IFT20, IFT22, IFT25, IFT38, IFT46, IFT52, IFT54, IFT56,
IFT70A, IFT70B, IFT74, IFT74-AS1, IFTAP, IGBP1, IGDCC3, IGDCC4, IGF1R, IGF2BP1, IGF2BP2, IGF2BP2-AS1, IGF2BP3, IGF2R, IGFBP2, IGFBP3, IGFBP5, IGFBP6, IGFBP7, IGFL2, IGFLR1, IGFN1, IGHMBP2, IGHV1-45, IGHV2-5,
IGHV3-30-2, IGHV3-72, IGHVII-60-1, IGHVIII-26-1, IGHVIII-82, IGKV3OR22-2, IGKV6D-41, IGLC1, IGLC2, IGLC4, IGLC5, IGLC6, IGLJ4, IGLJ5, IGLL1, IGLV1-36, IGLV1-40, IGLV1-41, IGLV1-44, IGLV1-47, IGLV1-51, IGLV10-54, IGLV11-55, IGLV2-11, IGLV2-18,
IGLV2-23, IGLV2-28, IGLV2-33, IGLV3-16, IGLV3-17, IGLV3-19, IGLV3-21, IGLV3-22, IGLV3-7, IGLV3-9, IGLV4-69, IGLV5-45, IGLV5-48, IGLV7-43, IGLV8-61, IGLV9-49, IGLVIV-53, IGLVIV-65, IGLVV-58, IGLVV-66, IGLVVII-41-1, IGSF10, IGSF11, IGSF3, IGSF5,
IGSF9, IGSF9B, IK, IKBIP, IKBKE, IKBKG, IKZF2, IKZF3, IKZF4, IKZF5, IL10RA, IL11RA, IL12A, IL12A-AS1, IL12RB1, IL15, IL15RA, IL16, IL17B, IL17D, IL17RA, IL17RC, IL17RD, IL17RE, IL18,
IL18BP, IL18R1, IL18RAP, IL19, IL1R1, IL1R2, IL1RAP, IL1RN, IL20, IL20RA, IL2RA, IL2RB, IL2RG, IL32, IL36R, IL38, IL40, IL4I1, IL5, IL5RA, IL6, IL6R, IL6ST, IL6ST-DT, IL7,
IL7R, IL9RP5, ILDR1, ILDR2, ILF3, ILF3-DT, ILK, IMMP1L, IMMT, IMP3, IMP3P2, IMP4, IMPA1, IMPA2, IMPACT, IMPDH1, IMPDH2, IMPG1, INAFM1, INAVA, INCA1, INCENP, INF2, ING2, ING2-DT,
ING3, ING4, ING5, INHA, INHBA, INHBA-AS1, INHBB, INHBC, INHBE, INKA1, INKA2, INKA2-AS1, INMT, INO80, INO80B, INO80B-WBP1, INO80C, INO80E, INPP1, INPP4A, INPP4B, INPP5A, INPP5B, INPP5F, INPP5K,
INPPL1, INSIG1, INSL6, INSM2, INSYN1, INSYN2A, INSYN2B, INTS1, INTS10, INTS11, INTS12, INTS13, INTS14, INTS15, INTS2, INTS3, INTS4, INTS5, INTS6, INTS6-AS1, INTS6L-AS1, INTS6P1, INTS7, INTS8, INTS9,
INTU, IP6K1, IP6K2, IPCEF1, IPMK, IPO11, IPO13, IPO4, IPO5, IPO7, IPO8, IPO9, IPO9-AS1, IPPK, IQANK1, IQCB1, IQCC, IQCE, IQCF4P, IQCH, IQCH-AS1, IQCK-AS1, IQGAP3, IQSEC1, IQSEC2,
IQSEC3, IQUB, IRAG1-AS1, IRAK1, IRAK1BP1, IRAK2, IREB2, IRF1, IRF2, IRF2-DT, IRF2BP2, IRF2BPL, IRF3, IRF4, IRF5, IRF6, IRF7, IRF9, IRS2, IRS4, IRX3, IRX5, IRX6, ISCA1, ISG20,
ISG20L2, ISL2, ISLR2, ISM1, ISM2, ISOC1, ISOC2, IST1, ISY1, ISY1-RAB43, ITCH, ITFG1, ITFG2, ITFG2-AS1, ITGA10, ITGA2, ITGA2B, ITGA3, ITGA4, ITGA5, ITGA6, ITGA7, ITGA8, ITGA9, ITGAE,
ITGAL, ITGAM, ITGAV, ITGAX, ITGB1, ITGB1BP1, ITGB3, ITGB3BP, ITGB4, ITGB5, ITGB7, ITGB8, ITIH1, ITIH4, ITIH4-AS1, ITIH5, ITK, ITLN2, ITM2A, ITM2C, ITPA, ITPK1, ITPKA, ITPKB-IT1, ITPR1,
ITPR1-DT, ITPR2, ITPR3, ITPRID1, ITPRID2, ITPRIP, ITPRIPL2, ITSN1, ITSN2, IVD, IWS1, IZUMO1, IZUMO1R, IZUMO2, IZUMO4, JADE1, JADE2, JADE3, JAG1, JAK1, JAK2, JAK3, JAKMIP2, JAKMIP3, JARID2,
JARID2-AS1, JAZF1, JDP2, JKAMP, JMJD1C, JMJD1C-AS1, JMJD4, JMJD6, JMJD8, JMY, JOSD1, JOSD2, JPH1, JPH3, JPT1, JPT2, JPX, JRK, JRKL, JSRP1, JTB, JTB-DT, JUND, JUP, KALRN,
KANK1, KANK2, KANSL1, KANSL1-AS1, KANSL1L, KANSL2, KANSL3, KARS1, KASH5, KAT14, KAT2A, KAT2B, KAT5, KAT6A, KAT6B, KAT7, KATNA1, KATNAL1, KATNAL2, KATNB1, KATNBL1, KAZALD1, KAZN, KBTBD11-OT1, KBTBD12,
KBTBD2, KBTBD3, KBTBD4, KBTBD6, KBTBD6-DT, KBTBD7, KC877392.1, KCMF1, KCNA4, KCNA5, KCNAB1, KCNAB2, KCNB1, KCNB2, KCNC1, KCNC2, KCNC3, KCNC4, KCNC4-DT, KCND1, KCND2, KCND3, KCNE2, KCNE3, KCNG1,
KCNG3, KCNG4, KCNH1, KCNH2, KCNH3, KCNH4, KCNH7, KCNIP1, KCNIP3, KCNJ10, KCNJ11, KCNJ15, KCNJ2, KCNJ2-AS1, KCNJ3, KCNJ5, KCNJ6, KCNK1, KCNK12, KCNK2, KCNK5, KCNK6, KCNMA1, KCNMB4, KCNN1,
KCNN3, KCNQ1OT1, KCNQ2, KCNQ3, KCNQ4, KCNQ5, KCNS2, KCNS3, KCNT1, KCNV1, KCP, KCTD1, KCTD10, KCTD13, KCTD14, KCTD15, KCTD16, KCTD17, KCTD18, KCTD2, KCTD21, KCTD21-AS1, KCTD3, KCTD5, KCTD6,
KCTD7, KCTD9, KDELR1, KDELR3, KDF1, KDM1A, KDM1B, KDM2A, KDM2B, KDM3A, KDM4A, KDM4B, KDM5A, KDM5B, KDM5C, KDM6A, KDM6B, KDM7A, KDM8, KDR, KDSR, KEAP1, KEL, KHDC1, KHDC1-AS1,
KHDC1L, KHDC4, KHDRBS3, KHNYN, KHSRP, KIAA0040, KIAA0319, KIAA0319L, KIAA0513, KIAA0586, KIAA0753, KIAA0825, KIAA0930, KIAA1143, KIAA1191, KIAA1191P2, KIAA1328, KIAA1586, KIAA1671, KIAA1671-AS1, KIAA1958, KIAA2012, KIAA2013, KIDINS220, KIF13A,
KIF15, KIF17, KIF18A, KIF19, KIF1A, KIF1B, KIF1C, KIF20A, KIF20B, KIF21A, KIF22, KIF23, KIF23-AS1, KIF25, KIF26B-AS1, KIF2B, KIF2C, KIF3A, KIF5B, KIF9, KIFBP, KIFC1, KIFC2, KIFC3, KILH,
KIN, KIR2DL4, KIR3DX1, KIRREL2, KIRREL3, KIRREL3-AS3, KITLG, KIZ, KLC2, KLC4, KLF10, KLF11, KLF13, KLF16, KLF4, KLF5, KLF6, KLHDC1, KLHDC10, KLHDC2, KLHDC3, KLHDC4, KLHDC8A, KLHL11, KLHL12,
KLHL13, KLHL17, KLHL18, KLHL2, KLHL20, KLHL21, KLHL22, KLHL25, KLHL27, KLHL28, KLHL3, KLHL32, KLHL36, KLHL42, KLHL7, KLK1, KLK2, KLK4, KLKB1, KLRC1, KLRF2, KLRG1, KLRG2, KMT2A, KMT2B,
KMT2C, KMT2D, KMT2E, KMT5A, KMT5B, KNCN, KNDC1, KNL1, KNOP1, KNSTRN, KNTC1, KPNA1, KPNA2, KPNA2P1, KPNA3, KPNA4, KPNB1, KPNB1-DT, KPTN, KRABD2, KRABD3, KRAS, KRCC1, KREMEN1, KREMEN2,
KRI1, KRIT1, KRR1, KRT16P6, KRT18, KRT18P12, KRT18P20, KRT18P55, KRT18P57, KRT18P59, KRT18P6, KRT19, KRT20, KRT223P, KRT24, KRT33B, KRT36, KRT37, KRT4, KRT6A, KRT76, KRT79, KRT8, KRT80, KRT81,
KRT86, KRT8P11, KRT8P20, KRT8P33, KRT8P39, KRTAP1-1, KRTAP10-6, KRTAP10-7, KRTAP13-3, KRTAP19-1, KRTAP19-7, KRTAP26-1, KRTAP5-14P, KRTAP5-5, KRTAP5-AS1, KRTAP8-1, KRTCAP2, KRTCAP3, KRTDAP, KSR1, KSR2, KTI12, KTN1, KTN1-AS1, KXD1,
KYAT1, KYAT3, L1CAM, L2HGDH, L3HYPDH, L3MBTL1, L3MBTL3, L3MBTL4, L3MBTL4-AS1, LACC1, LACTB, LACTB2, LACTB2-AS1, LAIR1, LAMA1, LAMA3, LAMA5, LAMB1, LAMB2, LAMB4, LAMC1, LAMC2, LAMC3, LAMP1, LAMP3,
LAMTOR1, LAMTOR2, LAMTOR3, LAMTOR5, LAMTOR5-AS1, LANCL2, LANCL3, LAPTM5, LARGE1, LARGE1-AS1, LARP1, LARP1B, LARP4, LARP4B, LARP6, LARP7, LARP7P1, LARS1, LARS2, LASP1, LAT2, LATS2, LAX1, LBH, LBHD1

Factor: ZNF263 (zinc finger protein 263)
